Organism: Homo sapiens
Source: Harmonizome dataset COSMIC Cell Line Gene Mutation Profiles
Set type: cell line
Association: gene-cell line associations by mutation of gene in cell line
Measurement: gene mutation by data aggregation

Genes (528):
ZNF488, ABHD17B, WAPL, OR4A13P, JMJD7-PLA2G4B, UBE3B, CUEDC1, TRIP11, SMG9, ZC3H15, MRPL54, KRTAP4-16, ADGRG5, PINK1, ENOSF1, SLFN5, SCYL3, RSPH3, SERINC4, TOX, LRP2BP, EP300, LMAN1, PCDHB8, NAA16,
DNAH2, GGT2P, IFITM10, DPP10, VAC14, ADAR, NCAN, DGKB, TMTC3, SFTPA2, CHAD, CASZ1, PCDHB6, MUC12, SRRT, NPPA, ABCA12, NECAB1, DNAI7, TCHHL1, ARHGAP15, ANKRD42, LRRC8B, DLGAP3, TTN,
FAM78A, ANKRD62, CNTNAP5, OR4A16, PRODH2, HTR6, CACHD1, ZNF90, PPP4R1L, OSBPL1A, HNRNPK, SLCO1B3, MAP4K2, DHX40, UPK2, TUBB7P, OTULIN, SPATA31D4, SLITRK6, CPS1, MUC17, MTCL2, LRRC37A3, TRAPPC13, PELO,
MUS81, PDE6A, RAB11FIP2, TUBGCP5, IL4R, POU5F2, THAP8, SPATA31F1, IGLON5, FAM90A1, GPRASP2, CPN1, SLC9A7, PDGFRA, BRWD1, WNK4, MGRN1, PSG4, AMY2B, ATP10B, MYH4, PRP4K, SORCS1, RAB33B, EPB41L4B,
PNLIPRP1, ZNF605, KIR3DL3, MAST3, CD22, TP53, CNTNAP3, CACNA1G, OR6A2, TTC9C, PNISR, NECAB3, PIP4P2, UBR7, WDR17, CORO2B, LILRA4, AFDN, OSMR, LRRC43, PPEF2, H3C13, SYNE1, BCL11A, OR11H4,
EIF2AK4, DSG1, CFI, MICAL2, SEL1L3, ZNF574, CEND1, LONRF3, MAGEC1, VAT1L, PYGO2, CABIN1, FOXN4, MYO1E, NCBP1, GPR152, AGK, KRT84, CCDC136, SH3KBP1, ZFHX4, MSLNL, DDX12P, BRPF1, PRKD3,
KIAA1671, PDCL3, VCF2, PHC2, CDON, ARPC1A, PSG5, DDX49, BCHE, UBN2, FEN1, BECN1, OBSCN, HERC6, OR5J2, CCL16, TEP1, NES, OR4L1, CACNA1H, GPS1, NDUFV1, PDE2A, PITPNM1, KLRC3,
KCNK18, DOCK2, TP63, SDK2, SBF1, KRTAP9-1, PPFIBP2, MEX3C, HRNR, FANCM, CENPH, ZFHX2, ATG4C, GRID2IP, WHR1, FSCN3, APLP1, NACA, MLXIP, TMCO4, TGFBR3, MTMR14, MELK, PEF1, TNFRSF10B,
JADE1, CDH23, GPRIN2, C4B, SSNA1, DDX3X, MAPK3, MAPT, TSPOAP1, AASDH, ADGRF4, SEC62, H4C16, SLC5A4, SPTB, UGT2B7, SASH1, CCDC24, RYR1, FAIM, DIAPH3, KRTAP3-3, SEMA4A, CLASP2, COL6A3,
C4A, KANK1, MRTFB, MAK, GJB6, FAM186B, USP7, ARHGEF19, ALDH3B2, SLC39A11, LIMK1, NDUFAB1, SETX, SLC33A1, CFAP46, MUC7, COG4, PAPPA2, ZNF135, RECK, GPR135, SPRED1, SNX29, EGFLAM, TXNDC2,
ZNFX1, MKI67, CEACAM4, AHNAK2, PKD1L3, OPLAH, PLEKHM3, ALG13, FREM3, AKAP11, RAB12, CCL4L1, FHAD1, DDX27, CNTNAP4, CYP4A11, AQP2, ANKRD24, BCL2L14, UGGT2, GUSB, NYNRIN, NOP16, ANKFN1, ARHGEF4,
FLG, TST, ZNF461, SLC7A10, KRTAP4-2, OR52I1, CIC, ADAMTSL2, NOTCH2, MRE11, ABCB8, GNB5, DMKN, NRDC, ICA1, VPS13C, NAA15, TRERF1, LARP1, RAB3A, LSR, FOXD4, RPGRIP1L, ZNF181, IGF2BP1,
MDN1, UNC5A, HDAC5, FAM124B, NAMPTP1, SPANXD, PDXDC2P-NPIPB14P, OR4S2, DDX55, NETO2, KRT40, HLA-DRB1, ZNF569, CLSTN1, CDC16, MAP3K9, OVGP1, ZKSCAN3, OR5M3, FOLR3, KRTAP4-6, LRRC42, HSPG2, KRTAP10-7, PRKDC,
XYLT2, LPO, PLA2G4E, PODXL, SLC4A11, NAV1, HYDIN, ELF4, MDC1, ZNF160, DCHS1, NBPF10, DOK7, SIX4, FAT1, DTX2, PTPA, NGEF, ZNF630, SLC4A8, ELOC, OR51F2, ADAMTS13, SHROOM3, ANKHD1-EIF4EBP3,
HHIPL2, ANKRD36, TRAF3IP3, ASXL3, ZFHX3, POC5, SPDYE6, TIMELESS, HAP1, ARRDC1, KCNJ2, CNTNAP3B, ERICH6B, CNN2, MRPL45, SLC5A12, CEP95, ATN1, CES2, NBEA, MBD5, PPIP5K2, ZC3H8, CERS6, C1QC,
FAM135A, ACAT1, PEX2, SPOPL, ITPR3, FEZ2, LRRC40, CGB7, VPS45, EPPK1, INSRR, OR3A1, MARCHF4, EPHA5, TMEM225, LRP1B, HOXB9, CNIH3, MAST4, ELL2, PRKCH, PCOLCE, PIGW, ALKBH3, KMT2C,
GZF1, ECI1, OR2A1, LMTK1, BTBD7, PM20D1, ARHGAP31, A4GNT, CCDC150, ARF3, CDKN2A, FMN1, PPM1L, SNAI3, ATAD2, SMCHD1, TPCN1, FAT3, OR4C46, MYBPC1, SPTAN1, SUN3, SPATA31D1, FREM2, VN1R2,
GFM1, NBPF20, ITK, MOSPD3, GHDC, ARID4A, MKRN1, MB21D2, SOX5, MIA3, OR52M1, TNRC18, BAIAP2L1, DHX29, NCF2, HJURP, BAMBI, IHH, TCF25, XRRA1, PARVA, ZNF608, LCN10, HEATR1, SIN3B,
UGT3A1, FHOD1, TRPM8, DENND3, CYP26A1, ITGAD, ARHGEF40, KDR, ANKRD17, CCND3, DIDO1, SLC43A1, PPRC1, SEMA6C, PDCD2L, PNLIP, LGALS8, YEATS2, CCDC57, LCE4A, ARHGAP5, ZNF789, DNAH8, GCM1, TSPO2,
ATXN3, CATSPER2, ZFAND1, CMIP, UROC1, PRAP1, ST3GAL3, DARS2, KRTAP9-9, ARHGAP28, SASS6, MTHFD2, PDZD2, DRC1, PNMA8A, ZFAND4, HERC2, DIAPH1, IFRD1, TELO2, MTO1, GTF3C1, PLEKHG4B, ANAPC11, FKBP15,
DOCK6, IMPDH1, TMEM108, WDR44, PKD1, LTB4R, RIF1, CPT1B, FAT4, BCAP29, KIRREL2, MUC4, ABR, SLC17A4, TFB1M, SLC34A3, TBC1D15, TRIP10, CHIT1, PPY, ADGRL1, GPKOW, FAAH, KCNQ1, FRMPD3,
CAMSAP1, NF2, ZNF529

Gene set: SCABER
